Organism: Mus musculus
Source: UniBind robust binding sites (part 1 of 8)
Method: ChIP-seq peaks with a well-placed motif match, within 1000 bases of a transcription start site; from most of the collection's experiments

Genes with a site, most supported first (21301):
Tnk2, Ddit4, C030013C21Rik, Gm47523, Xrcc6, Poll, Dpcd, Psap, Limk2, Galk1, Cd2ap, ENSMUSG00000106269, Gm34821, Pgm2l1, Ypel3, ENSMUSG00000055323, Lig4, Neil1, Tram1, Arid5a, Mob4, Uchl5, Ro60, Gm29170, Gm5533,
Zbtb2, Cited2, Mbd3, Ccdc59, Mettl25, Mon2, Naca, Mgat1, Nme1, Nme1-nme2, Psmd3, ENSMUSG00000085955, Birc5, Gaa, Susd6, Gm47941, Wrnip1, Fars2, Lyrm4, Smim13, Sema4d, Adk, Pbrm1, Gnl3, Ankrd28,
Zmym2, Dleu2, ENSMUSG00000097997, ENSMUSG00000098626, Azin1, Gm49077, Mafa, Tef, Zbed4, Zfp740, Rimbp3, Tmem191, Ypel5, Fem1c, Pcx, Rasgrp2, Dclre1c, Paxx, Ralgps1, Gsn, Qtman, Slc12a6, ENSMUSG00000096764, Tmem87b, E2f1,
ENSMUSG00000085914, Gm20431, Peds1, Ect2, 1700125G22Rik, Jade1, Ssx2ip, Trp53inp1, Rragd, Dnajb5, Urod, Hectd3, Gm26608, Insig1, Ost4, Tnip2, Ablim2, Gm43552, Smim14, ENSMUSG00000107195, Bmp2k, Gm9484, Lrrc8d, Tmem120b, Limk1,
C1galt1, Ing3, Hibadh, Gpr19, 2810454H06Rik, Hnrnpl, Akap13, Fchsd2, Atg16l2, Eif4g2, Prss36, Ankrd10, Mir7238, Kxd1, Ocel1, Mrpl34, Gm45778, Tmem123, Pkm, Nbeal2, Zbtb47, ENSMUSG00000097820, ENSMUSG00000097797, Pnkd, Hes6,
Dusp28, Ptpn4, Cxcr4, Pfkfb2, Gm29427, Csrp1, Ccdc181, Mpc2, Dcaf6, Pou2f1, Gm26665, ENSMUSG00000102234, Hint3, Prdm1, Ado, Ccdc6, Agpat3, Cfap54, Tmcc3, Osbpl8, Baz2a, Polm, Aftph, Cdc42se2, Kpnb1,
Rara, Polg2, Grb2, Pgs1, Ttc32, Cmpk2, Ppm1a, Hif1a, Tmem229b, Clptm1l, Ap3m1, Txndc16, Gpr137c, Ddhd1, Mir5131, Pip4p1, Extl3, Slain1, ENSMUSG00000093192, Gm34529, Scrib, Mfng, Atf4, Ccdc134, ENSMUSG00000116409,
Endou, Rapgef3, Dip2b, Cbx5, Carhsp1, Ntan1, ENSMUSG00000099314, Tfrc, Atg3, Slc35a5, Tfg, Wtap, Wdr27, 1600012H06Rik, Ergic1, Rnf8, ENSMUSG00000098374, ENSMUSG00000117376, Hsp90ab1, Tfeb, Slc25a23, Myl12b, Fam98a, Cdc42ep3, Calm2,
Msh6, Esco1, Etf1, Dmxl1, Ehd1, Gm14963, Ppp1r14b, Atad1, Sfr1, Dclre1a, Nhlrc2, Tubb4b, Tbc1d13, Strbp, Wdsub1, Itprid2, ENSMUSG00000085417, Spg11, Fahd2a, Kiz, Fkbp1a, ENSMUSG00000087433, Fitm2, ENSMUSG00000053353, Rnf114,
Ube2v1, Pard6b, Fndc11, Larp1b, Ubqln4, Lamtor2, Atp8b2, Wdr47, Ube2d3, 4930539J05Rik, Clic4, Dnajc16, Klhl21, Gm9768, Armc10, Fbxl13, Nrbp1, Gm9970, Tbc1d14, Wfs1, Uso1, Arhgap24, Coq5, Drc10, Tpcn1,
Anapc5, Orai2, Spacdr, Usp12, ENSMUSG00000104845, Polr1d, Exoc4, 1600020E01Rik, Nup210, Zfand4, Hnrnpf, Gm43863, Fbxl14, ENSMUSG00000030337, Rad51ap1, Ferry3, Zfp607b, Supt5, Gm12758, ENSMUSG00000086526, Chsy1, Thap12, ENSMUSG00000086477, Ucp2, Eef2k,
Inpp5f, Ppfia1, Fadd, Cul4a, Pcid2, Plekha2, ENSMUSG00000110148, Pkn1, Cbfa2t3, Kri1, Rpusd4, Sir2l1, Mpzl3, Gm48840, Arid3b, Adpgk, Pias1, Tpm1, Ccpg1, Pierce2, Atp1b3, Cep70, Gm38327, Pccb, Ndufaf3,
ENSMUSG00000103103, Lrrfip2, Arpp21, Gpd1l, Azi2, Rnf149, Plcl1, Dock10, Lrrfip1, Actr3, Gm37120, Dennd1b, Gm37045, Rgs2, Tpr, Odr4, Sft2d2, ENSMUSG00000102363, Cd164, Jmjd1c, Gm47992, Cdc34, Zbtb7a, Hcfc2, Gm26347,
Esyt1, Gm29585, Dnajc14, Stk10, Rufy1, Gm2a, Rai1, Kctd11, Tlcd1, Mir7653, Med13, Mmd, Npepps, Gm11592, H3f3b, Syngr2, Dnmt3a, Arl4a, Arl4aos, Pnpla8, Gm47096, Egln3, Ccdc88c, Gm19605, Gdi2,
Trim27, Sirt5, Pik3r1, Map3k1, Ccno, Prkcd, Wapl, ENSMUSG00000115007, Styx, Chd8, Gm43766, Zfhx2, Tinf2, Gm49067, Hmbox1, Ints9, Zfp395, Gm48449, Pdlim2, Itm2b, Nipbl, Ywhaz, Oxr1, ENSMUSG00000097232, Mtss1,
Ptp4a3, Plec, Cpsf1, Tonsl, Josd1, Slc38a2, Prm1, Zc3h7a, Naa50, Atp6v1a, Cd47, Prkn, Pacrg, Zfp13, Atp6v0c, Mrpl14, Tmem63b, Gtpbp2, Plcl2, Dpp9, Twsg1, Gm17315, Ttc7, 4833418N02Rik, Poli,
Dpp3, Mus81, Prdx5, Trmt112, Rcor2, Patl1, Slf2, Add3, Gm50394, Ablim1, Cacul1, ENSMUSG00000092655, Taf3, ENSMUSG00000103570, Dnajc1, Abca2, Cacfd1, Cdk9, Mir2861, Mir3960, Scai, Atf2, Dgkz, Bcl2l11, Rassf2,
Kif16b, Kat14, Pet117, Ppp1r16b, Ttpal, Acot8, Zswim3, Snai1, Lsm14b, Skil, Siah2, 4930593A02Rik, Ccnl1, Gm37305, Tmem131l, Dennd4b, Magi3, Usp53, Sh3glb1, Plekhf2, Bach2, Zkscan16, Psip1, Osbpl9, Srsf4,
Epb41, ENSMUSG00000070717, ENSMUSG00000077323, Gm28872, Hmgn2, Capzb, Tmub1, ENSMUSG00000105858, Nub1, Prkag2, Tmem214, Slbp, ENSMUSG00000106834, Fip1l1, Septin11, Gm43173, Gfi1, ENSMUSG00000090030, Tmem175, Gak, Zfp605, Fam222a, ENSMUSG00000081282, Ccdc92, Zfp664,
Lnx2, Gm15409, ENSMUSG00000108207, Samtor, Akr1b1, Ssbp1, Zfp398, Ccdc126, Lsm5, Pcyox1, Tmcc1, Dcp1b, Cecr2, 2310001H17Rik, Zfp667, Bbc3, Pnma8b, Smg9, Tmem147, Tmem147os, Dpy19l3, Klf13, Pgpep1l, Usp35, Kctd21,
Coa4, Nsmce1, Sbk1, Srcap, 1700008J07Rik, Bcl7c, Mir762, Setd1a, Ppp2r2d, Mapk1ip1, Tmem80, Deaf1, Mrgpre, Dhcr7, Stxbp2, Prag1, Clcn3, ENSMUSG00000045746, Pgls, Aktip, Nob1, Arv1, Ttc13, Herpud2, Gm29642,
Ddx6, Csk, Zmynd10, Tgfbr2, Oxsr1, Csrnp1, ENSMUSG00000111639, Aff3, Tbc1d8, Tgfbrap1, Gls, Nab1, Gm28294, Dnpep, ENSMUSG00000087538, Arl4c, St8sia4, Zranb3, R3hdm1, Ppp1r12b, Igsf8, Desi2, Shprh, Stx11, Tspyl4,
Fig4, Ostm1, Ascc3, Rtkn2, Mex3d, Mterf2, Atp2b1, Fignl1, Nsg2, Ifi47, ENSMUSG00000082116, Xtbd1, Irf1, Snap47, Jmjd4, Mir6924, Ube2g1, Ssh2, Myo18a, Synrg, Ggnbp2, Tubg2, Dusp3, Cfap97d1, Itgb3,
Amz2, Prkar1a, Nherf1, Nat9, Slc38a12, Tmc6, Adi1, ENSMUSG00000064663, Nfkbia, Zbtb1, Ptgr2, Entpd5, Bbof1, Gm10433, Gm48296, ENSMUSG00000085603, Gadd45g, Cltb, Rnf44, Isca1, ENSMUSG00000089875, ENSMUSG00000089940, Wdr41, Trappc13, Trim23,
Shld3, Adamts6, Elovl7, Slc38a9, Nnt, ENSMUSG00000116207, Fhit, Zfp219, Rabggta, Bnip3l, Fndc3a, Rb1, Dock9, Tmtc4, Rimoc1, Gm2093, ENSMUSG00000099958, Rac2, L3mbtl2, Slc38a1, 4930578M01Rik, Tuba1c, Prpf40b, Naa60, Gm20695,
Tfap4, Mettl22, Socs1, Ncbp2, Ncbp2as2, Nrros, Lmln, Cpox, Runx1, Pkd1, Phf1, ENSMUSG00000117007, Tbcc, Satb1, Vmac, Fbxl17, Ralbp1, Dpy30, Foxn2, Rmc1, Ammecr1l, Reep5, Mbd2, Kdm2a, ENSMUSG00000117966,
Cfl1, Sipa1, Ppp2r5b, Fkbp2, Ddb1, Tkfc, Ak3, Exoc6, Dusp5, Nanos1, Pip4k2a, Otud1, Surf6, Surf4, Stkld1, Ttf1, Fnbp1, Gm35202, Ola1, ENSMUSG00000085110, Kif18a, Astl, Smox, Crls1, Gm14104,
Fam110a, ENSMUSG00000079001, Chmp4b, Zfp217, Rbm38, Ythdf3, Plk4, Ppm1l, Pbxip1, Jtb, ENSMUSG00000085956, H4c14, St7l, Capza1, ENSMUSG00000057359, Mir760, ENSMUSG00000105057, Mettl14, Metap1, Zzz3, Rabggtb, ENSMUSG00000065463, Gm43400, Glipr2, Slc44a1,
Caap1, Tut4, Rap1gap, Ddost, Pink1, ENSMUSG00000098364, Iffo2, Gm20421, 1700096K18Rik, Eif2b4, Snx17, Gm43852, Nop14, Grk4, Mrfap1, Rbpj, Arap2, N4bp2, ENSMUSG00000106978, Atp8a1, Gm5108, Lrrc8c, Gm26692, ENSMUSG00000105421, Ung,
Gltp, Bicdl1, Rasal1, P2rx4, Orai1, ENSMUSG00000106555, Gm38102, Diablo, Ogfod2, ENSMUSG00000085433, Kmt5a, Ddx55, Gtf2i, Fam220a, Smim10l3, Bhlha15, Repin1, Gm44965, Cbx3, Mturn, Gm28402, Mcm2, Trim28, Klc3, Nfkbid,
Nudt19, ENSMUSG00000097509, Bcat2, Gm27252, Adamts17, Sema4b, Zfand6, 2610206C17Rik, Smg1, 4930583K01Rik, AI467606, Kat8, Dhx32, Fank1, Stk32c, Lrrc27, Gm45328, Inpp5a, Slc25a15, 1810012K16Rik, Asah1, Msmo1, Armc6, Sugp2, Crtc1,
ENSMUSG00000080058, Nr2f6, Tpm4, Smim7, Hmox1, Fbxw9, A230103J11Rik, Ciapin1, Coq9, Adgrg1, Pard6a, Acd, Vac14, Mlycd, 6430548M08Rik, ENSMUSG00000110498, Cdc37, Hyou1, ENSMUSG00000111088, Zc3h12c, Idh3a, Ulk3, Rbm15b, Dag1, Ptpn23,
Glb1, Tmppe, Cmtm7, Snrk, Bcor, Mecp2, Cstf2, Rb1cc1, ENSMUSG00000090031, Pcmtd1, Cspp1, Nemp2, Gm37863, Tns1, Ing5, Ptprv, Gm28556, Lamc1, Aida, Brox, ENSMUSG00000090708, Mtres1, Vsir, Hnrnph3, Sbno2,
Adat3, Scamp4, Csnk1g2, Slc39a3, Tbxa2r, Prdm4, Rassf3, Erbb3, Rnf185, 8430429K09Rik, Ap1b1, Snhg15, Snora9, ENSMUSG00000085652, Npm1, Mir7671, Rnf187, Akap10, Cntrob, Slc25a11, Rnf167, Srr, Smg6, Myo1c, Trim37,
Gm11491, Mtmr4, Tob1, Arhgap23, Cnp, Hexim1, Fmnl1, Arsg, Vcf1, Wbp2, Srsf2, 6030468B19Rik, ENSMUSG00000085434, Cyth1, Rsad2, Cog5, 1700031P21Rik, Gm527, Syne2, Gphn, Gm48226, Dcaf5, Exd2, Gm26839, Gm10432,
Ppp2r5c, Crip2, Idi1, Gm48574, Cmah, ENSMUSG00000084788, Acot13, Tdp2, Wnk2, Spin1, Fancc, Ell2, ENSMUSG00000114125, Gpbp1, Ube2e1, 1810062O18Rik, Ppp3cb, Bap1, Phf7, Ncoa4, Naa30, Ppp1r3e, Ggact, 4930594M22Rik, Utp23,
Rnf139, Gm49356, Myc, Foxred2, Syngr1, Pmm1, 5031439G07Rik, Gm38144, Slc48a1, Usp7, Sdf2l1, Alg3, Eef1akmt4, Eef1ece2, Vps8, Atp13a3, Zbtb11, Abca3, Pgp, Zbtb12, Lpin2, Spdyaos, Spast, Rasgrp3, Cox7a2l,
Zfp397, Pura, Trim36, ENSMUSG00000103616, Tubb6, Kmt5b, Malat1, ENSMUSG00000043488, Ccdc88b, Esrra, Naa40, Slc35g1, Ccnj, Mms19, Ubtd1, Zfyve27, Kazald1, Fbxl15, Gpam, ENSMUSG00000118099, Commd3, 4930426L09Rik, Uap1l1, Dnlz, ENSMUSG00000086779,
Miga2, Ass1, Orc4, Mbd5, Sp3os, Sp3, Ptprj, Ckap5, Pak6, Wdr76, Mfap1a, Myef2, Nop56, Snord110, Kif16bos, Snx5, Mgme1, Plagl2, Pofut1, Adnp, Nfatc2, Anxa5, 1810062G17Rik, Mir7009, Elf2,
Rab33b, Gm38160, Mir8120, Rusc1, Adar, S100a3, Chd1l, Gm43075, Gm12524, Gar1, Wwp1, Zfp292, Frmpd1, Klf4, Pakap, Whrn, Hook1, 9530080O11Rik, Usp1, Cc2d1b, Gm12743, Faf1, Cmpk1, Gm24045, Nsun4,
Fgr, Rap1gapos, Gm43020, Gm42982, Klhl5, Rfc1, Apbb2, Uba6, Lrrc8b, Cdc7, Fbrsl1, Gm42596, Git2, Cabp1, Triap1, Gatc, Pptc7, Rhof, Sfswap, ENSMUSG00000104873, Castor2, ENSMUSG00000106913, Chlsn, Zfp655, Slc46a3,
Cyren, Zfp746, Herc3, Tet3, Aak1, 2610306M01Rik, Nfu1, Sec61a1, Gm44430, Bhlhe40, 0610040F04Rik, Kdm5a, Gm44124, M6pr, Foxj2, Gm26826, Lockd, Ppp6r1, Gm44878, Slc1a5, Six5, Sertad1, Map4k1, Eif3k, Spint2,
Kmt2b, Mir3569, Gm32633, Tm2d3, Iqgap1, Il16, ENSMUSG00000085080, Chrdl2, Xntrpc, Rnf121, Xndc1, Gde1, Gga2, Prkcb, Lat, ENSMUSG00000000486, Nsmce4a, Pnpla2, Acsl1, Casp3, Primpol, Ssbp4, Arrdc2, Zfp882, Klf2,
Tmem38a, Elmod2, Gm45823, Chd9, Ripor1, Carmil2, Wwp2, Plcg2, Gse1, Cyba, Cdt1, Dbndd1, Gm45805, Rp9, Hspa8, Prmt2ip, 5830454E08Rik, Tmem42, Gm9856, Gm49323, Slc9a7, F8, Fundc2, Acsl4, Fam168b,
Mrpl30, Mitd1, Txndc9, Eif5b, AI597479, Rpe, Wnt10a, Tuba4a, Rnpepl1, 5033417F24Rik, Mterf4, Gm28535, Eif2d, Rassf5, Dstyk, Scyl3, Arhgap30, Gm38155, Slc30a1, Stxbp5, ENSMUSG00000112146, Tnfaip3, Snx3, Gm47392, Chst3,
Lrrc20, Pbld2, Trappc10, Gadd45b, Eef2, ENSMUSG00000085779, Mfsd12, Mir7688, E2f7, Gm35696, Rab5b, Tmed4, H2az2, Ikzf1, Sertad2, ENSMUSG00000085772, Pwwp2a, Phykpl, Uqcrq, Mapk7, Specc1, Borcs6, ENSMUSG00000072809, Trappc1, Kdm6bos,
Zfp3, Crk, Bltp2, Nlk, Gdpd1, Gm11479, Akap1, Rnd2, Plekhm1, Prr29, Mfsd11, Gm20708, Ogfod3, Hexd, Dus4l, Nampt, Atxn7l1, Fntb, Churc1, ENSMUSG00000112545, Zc3h14, Syne3, Ncapg2, D430020J02Rik, Elmo1,
Gm48356, Ripor2, Nol7, Tpmt, Kdm1b, Zfp367, Gm47513, Cdc14b, Fam151b, A630019I02Rik, Arsb, Gm47210, Hmgcr, Appl1, Gm49086, Lrp10, ENSMUSG00000115767, Lats2, Gm49361, Sorbs3, Zfp622, Cyrib, Ly6e, Zc3h3, Puf60,
Cdpf1, Pim3, Yaf2, Cacnb3, Zfp263, Crebbp, Gspt1, Mir1945, Arvcf, Hira, Mrpl40, Magef1, Eaf2, 4932412D23Rik, Alcam, Nxpe3, ENSMUSG00000102101, Tiam1, Scaf8, Gm21926, Hagh, Fahd1, Antkmt, Dusp1, Hmga1,
Gm49774, Taf11, Anks1, Gm49874, ENSMUSG00000002250, Srsf3, Gm16196, Marchf2, B3galt4, Brd2, Mdc1, Ccnd3, Tgif1, ENSMUSG00000117628, Crem, Mapre2, Fam53c, Cystm1, Rnf14, Tcf4, Zfp516, Socs6, Cpt1a, ENSMUSG00000097233, Ap5b1,
Syvn1, Sf1, Stambpl1, Pik3ap1, Avpi1, Dennd10, ENSMUSG00000087485, Apbb1ip, Ehmt1, Edf1, Sec16a, 0610009E02Rik, Ralgds, Barhl1, Fubp3, ENSMUSG00000090157, Fpgs, Rbm45, Slc39a13, Lmo2, Katnbl1, Bmf, Disp2, Zfp106, Gpcpd1,
E130215H24Rik, Gss, ENSMUSG00000085010, Cnbd2, Scand1, Sla2, Prex1, Nceh1, Exosc8, Alg5, Rapgef2, Gm38227, Igsf3, Sort1, Gm12523, Eif4e, Lyn, Nsmaf, Ubap2, Kdm4c, ENSMUSG00000085482, Dnali1, Snip1, Ptp4a2, Stmn1,
ENSMUSG00000092812, Rcan3, Ece1, Aldh4a1, Vps13d, Tnfrsf8, Mthfr, Clcn6, Dffb, Cep104, Slc35e2, Abcb4, Dmtf1, Orc5, 6030443J06Rik, Paxip1, Ctbp1, Sh3tc1, Lcorl, Tbc1d1, Gm43592, Taok3, Hvcn1, Kdm2b, Pitpnm2,
Cdk2ap1, Gusb, Gm15627, Polr2j, Mospd3, ENSMUSG00000105408, ENSMUSG00000097559, Cdk8, Slc7a1, Serbp1, Bola3, Pcbp1, Ppp4r2, Tigar, Atf7ip, Gm44140, Gm43909, Dact3, 9330104G04Rik, Dmpk, Ercc1, Dedd2, ENSMUSG00000108523, Cic, Dll3,
Zfp568, Tmem126b, Ubfd1, Ears2, Maz, Mir210, Eps8l2, Insr, Slc9d1, Dcun1d2, ENSMUSG00000107742, Erich1, ENSMUSG00000074461, Rab11fip1, Sorbs2, Snx25, Gm15634, Pgpep1, Gm3336, Mmaa, ENSMUSG00000097174, Brme1, Cc2d1a, Adcy7, Gm15889,
Usb1, Zfp319, Pla2g15, Cmtr2, Hsdl1, Dnaaf1, Cibar2, Snai3, Piezo1, Trappc2l, Galns, ENSMUSG00000110523, Gm45894, Nup133, Gm45890, Endod1, Smco4, Gm16096, Kmt2a, ENSMUSG00000110773, Usp28, Rab39a, Tspan3, Clk3, Map2k1,
Plekho2, Mapk6, 4933433G15Rik, Irak1bp1, Ibtk, ENSMUSG00000103715, 5830418P13Rik, Rassf1, Tusc2, Rbm6, Camkv, Gm37974, Inka1, Fyco1, Usp9x, Mospd1, Kcnq5, Mfsd6, Ankrd44, Mars2, Stradb, Trak2, Rufy4, Gigyf2, Dbi,
3110009E18Rik, Steap3, Ctse, Ppfia4, Gm37759, Gm4258, Gm37982, Pfdn2, Nit1, Gm37065, Parp1, Wdr26, Hsd11b1, Hivep2, Map3k5, Cd24a, D830039M14Rik, Stox1, Cabcoco1, Derl3, ENSMUSG00000104429, Eea1, Nap1l1, Rab21, ENSMUSG00000112301,
Mdm2, ENSMUSG00000112417, Marchf9, Pip4k2c, Rpl41, Cdk2, Patz1, Xbp1, Zmiz2, Vps54, Ublcp1, Sqstm1, Clk4, Msantd5l, Sec24a, Med9, Med9os, ENSMUSG00000098502, Gid4, Atpaf2, Stx8, Cfap52, Per1, Zbtb4, Ybx2,
Arrb2, Camkk1, 4732414G09Rik, Nxn, Gm10392, ENSMUSG00000070354, Evi2a, Cdk5r1, Wfdc21, Dhrs11, 4930502E09Rik, Supt4a, Vezf1, Fam117a, Acly, Bptf, Slc16a6, Mtnap1, Hid1, Jmjd6, Mettl23, Tmc8, Mafg, Ncoa1, Ubxn2a,
Odc1, Gm4419, Immp2l, Hectd1, Atl1, Map4k5, Psma3, Plekhg3, Mir5135, Gm47748, Foxn3, Calm1, Hsp90aa1, Ighj4, Hfe, Exoc2, ENSMUSG00000056257, Cdyl, Nedd9, Tmem170b, Cks2, Iqgap2, Dnase1l3, Atxn7, Oxsm,
Mrps16, Chchd1, ENSMUSG00000097577, Arhgef3, Cgrrf1, ENSMUSG00000061510, Ktn1, Cpap, Il17d, Spata13, 9930012K11Rik, Zfp706, Gm26766, Klf10, Atp6v1c1, Slc25a32, Dcaf13, Trib1, Zfat, Pick1, Gm49486, Dnal4, Cbx6, Npcd, Creld2,
Alg12, Dennd6b, Rabl2, Tango2, A930003A15Rik, ENSMUSG00000099233, Gm49598, Abcf3, Gm15760, 9030404E10Rik, Iqcb1, Hcls1, Zdhhc23, Cmss1, Sod1, Il10rb, Cbr3, Dop1b, Brwd1, Get1, Tulp4, Qki, Pdcd2, Abca17, Mrps34,
Eme2, Mcrip2, Gm50017, Btbd9, Gm50240, Rasal3, Gm50336, Sapcd1, Trim39, Safb2, Safb, Zbtb14, Srsf7, Ttc39d, Rock1, Map3k2, Sil1, Gm50149, Mzb1, Snx2, Pstpip2, Nfatc1, Aldh3b1, Rela, Pola2,
Znhit2, Cdc42bpg, Taf6l, Cemip2, Gm50339, Ccdc186, Gm37975, Yme1l1, Mastl, Anapc2, Ssna1, Sh3glb2, Usp20, Abl1, Dennd1a, ENSMUSG00000085201, Tanc1, Tlk1, Dcaf17, Mettl8, Galk2, Dusp2, Gm14029, Rnf24, Dstn,
Apmap, Acss1, Psmf1, Edem2, Phf20, Arfgef2, Gm14321, ENSMUSG00000087442, Zbp1, Gnas, Atp5f1e, Tpd52l2, Fabp5, Gyg1, Zmat3, Hspa4l, 6430573P05Rik, Glt28d2, Gm37240, ENSMUSG00000106508, Lrba, Dclk2, Gm23723, Gm43712, Chtop,
Sike1, Trim33, Dennd2d, Cdc14a, Mir1956, Pkn2, Gm43646, 9530052C20Rik, Lmo4, 1810013D15Rik, Cth, Srsf11, Osgin2, Dnaja1, Mir207, Atosb, Gne, Col15a1, Nr4a3, Ccdc171, Scp2, Mknk1, Gm12951, Med8, Szt2,
Mtf1, Yrdc, 1110065P20Rik, Ago1, Phc2, ENSMUSG00000087575, Mtfr1l, Usp48, Atp13a2, Tnfrsf1b, Kmt2c, Ppp1cb, Dcun1d4, Hnrnpdl, Gm26519, ENSMUSG00000072762, Wsb2, Vps33a, Tbl2, Ssc4d, Cops6, Mafk, Snx8, Flt3, Gm26597,
Pds5b, Tmem168, Lncpint, Slc37a3, Avl9, Rnf103, Cct7, Pradc1, Anxa4, Tmf1, Foxp1, ENSMUSG00000088699, Brpf1, Gm43935, Tada3, Arpc4, Creld1, Mbd4, Ift122, Mlf2, Tapbpl, Clec12a, Cmas, Bhlhe41, Klhl42,
Resf1, Myadm, Ndufa3, Clcn4, Mir5620, Xrcc1, Pou2f2, Dyrk1b, Actn4, Usf2, Rhpn2, Pold1, Cd37, ENSMUSG00000003271, ENSMUSG00000109329, Crtc3, Whamm, Efl1, Saxo2, Stard5, Gm16638, Mesd, Gm49493, Aqp11, ENSMUSG00000097749,
Capn5, Mrpl48, Nucb2, Polr3e, Arhgap17, Zfp688, Gm43580, Tacc2, Pwwp2b, Tspan32os, Abhd13, Ing1, Kat6a, Tacc1, Sugp1, Mau2, Gm45546, Jund, Map1s, Niban3, Mcm5, Dnajb1, Junb, Itfg1, Phkb,
Slc7a5, ENSMUSG00000074052, Tcf25, Taf5l, Irf2bp2, Itgb1, Kbtbd3, Aasdhppt, Panx1, Kank2, Gm38346, ENSMUSG00000086360, Scaper, Gm7435, Parp16, Trip4, Tcf12, Tmod3, Slc9a9, Rasa2, Stag1, Cep63, Anapc13, Ifrd2, Gm16343,
Dalrd3, Cdc25a, Dhx30, Xirp1, Gm17020, Plp2, Atp6ap2, Bclaf3, Sgk3, Uggt1, Gm31812, Gm37242, Nbeal1, Gm28981, Ptma, Dgkd, Macir, Ralb, Dyrk3, Phlda3, Tmem9, 2810414N06Rik, Shcbp1l, Tor3a, Gm16565,
Alyref2, ENSMUSG00000091993, ENSMUSG00000094668, Slamf9, Gm37306, Gm18036, Disp1, Mtarc2, Kctd3, Pacc1, 1700034H15Rik, ENSMUSG00000094131, Abracl, LOC139637970, Stx7, Echdc1, ENSMUSG00000110830, Ncoa7, Hey2, Sec63, 1700027J07Rik, Cep85l, Gm47641, Asf1a, Mcm9,
Hsf2, 4930467K11Rik, Klf16, Gng7, Tle5, Slc25a3, Cdk17, ENSMUSG00000112544, Tmbim4, Kics2, Ppm1h, Pes1, Rasl10a, Actr2, Cep68, Larp1, 4930412M03Rik, Drg2, Camta2, Spns2, Hic1, Abr, Unc119, Ksr1, Rffl,
Pex12, Tubd1, Rps6kb1, Mks1, Trim25, Rsad1, Gm11521, Abi3, Gngt2, Ezh1, Vat1, Ubtf, Rpl38, Btbd17, Erln, Baiap2, Gm11767, Slc25a10, ENSMUSG00000086929, Myadml2, Myadml2os, Rab10os, Asxl2, 1110002L01Rik, Cimip5,
9330151L19Rik, Gm49383, Arf6, ENSMUSG00000052673, Vcpkmt, Frmd6, ENSMUSG00000113900, Gm8075, Ltbp2, Gtf2a1, Eml5, Ppp1r13b, H4c9, E2f3, Gm47076, Hivep1, Gm16578, 1810034E14Rik, Cast, Rasa1, F2r, Tnpo1, Mast4, Parp8, Ngly1,
Tox4, Rab2b, Parp4, Xpo4, Dpysl2, Gm5464, Kbtbd7, Zfp707, ENSMUSG00000116120, Sack1h, Dgat1, Commd5, Ncf4, Cyth4, Cbx7, Gm17597, Tnfrsf13c, Cenpm, Pced1b, Wnt10b, Rhebl1, Tuba1b, Smarcd1, Cers5, Larp4,
ENSMUSG00000100084, Gm5475, Letmd1, ENSMUSG00000097827, 1110013H19Rik, Dazap2, ENSMUSG00000097093, Zfp597, Coro7, Gm15897, Mpv17l, Pdxdc1, Snap29, Pi4ka, Ranbp1, Trmt2a, Klhl6, Etv5, Gm15651, Gm37419, Gm26569, Sidt1, Mrps6, Slc5a3, Gm49711,
Rcan1, Vps26c, Tmem181a, Map3k4, 4732491K20Rik, ENSMUSG00000085705, Zfp51, Gm49691, Tbl3, Jpt2, Def6, Stk38, BC004004, Abcg1, Slc37a1, ENSMUSG00000118295, Atp6v1g2, Nfkbil1, Ppp1r18, Cdc5l, B230354K17Rik, Slc29a1, Cnpy3, Ankrd12, Myl12a,
Gm49909, Socs5, Arhgap12, ENSMUSG00000086287, Sft2d3, Reep2, Ube2d2a, Nr3c1, Camk2a, Pcyox1l, Ptpn2, Unc93b1, Ptprcap, Snx32, Tm7sf2, Vps51, Gm50198, Mark2, Snora57, 1810009A15Rik, Mir5136, Gm49416, Prpf19, Vps13a, ENSMUSG00000046388,
D030056L22Rik, Pip5k1bos, Zng1, Plpp6, Spata6l, Plgrkt, Sgms1, Hhex, Tctn3, Entpd1, Zfp518a, Mir8092, Erlin1, ENSMUSG00000097636, Camk1d, Sec61a2, ENSMUSG00000085818, Nebl, Abi1, Pnpla7, Sapcd2, Qsox2, Vav2, Bbln, Eeig1,
Tor2a, Pdk1, Wipf1, ENSMUSG00000082152, Spi1, Nat10, Rpusd2, Chac1, Itpka, Morrbid, Cds2, Tmx4, Rrbp1, Gzf1, Tbc1d20, Commd7, Rbm39, Zmynd8, Gm20490, Zfp512b, Tpd52, Zbtb10, Sec62, ENSMUSG00000097786, Maml3,
Trim2, ENSMUSG00000078691, Arhgef2, Thbs3, Mrpl9, Oaz3, Tars2, Gja5, Lrif1, Slc72a1, Ap1ar, Gm43653, Dnajb14, Mcoln2, Ube2j1, 4933421O10Rik, Aco1, Hint2, Gm12493, Tgfbr1, Rgs3, Mysm1, ENSMUSG00000086251, Ndc1, Btf3l4,
Rnf11, Akirin1, Zmym4, Wdtc1, Sh3bgrl3, Gale, Agtrap, Rer1, Morn1, Vwa1, Gm16008, Abhd1, Zfp513, Ift172, Pisd, Bod1l, Gm43183, Gm43184, Tmem165, Ppat, Paics, Antxr2, Gm42759, 2900026A02Rik, Coro1c,
Ksr2, Gm15749, Trafd1, Gm42020, Atxn2, Denr, Hip1r, ENSMUSG00000106237, Dnaaf5, Get4, Ap5z1, Ints15, Gm42501, Tmem106b, Slc35b4, Gm25283, Zfp282, Pals2, Igkc, Rab7, Nr2c2, Gm20705, Tamm41, Raf1, Csgalnact2,
Adipor2, Gnb3, Itpr2, Ppfibp1, Napa, Tomm40, Pinlyp, Ccdc97, Blvrb, Sertad3, Prx, Akt2, Rinl, Tyrobp, Gpi1, Garre1, Irf3, Ruvbl2, Tars3, Mctp2, Chaserr, Zfp710, Gm21057, Cib1, Gdpgp1,
Picalm, 2310010J17Rik, Emsy, Dgat2, Pold3, Rab6a, Il4ra, Uros, Bccip, Arglu1, Mir7654, Vps37a, Cnot7, Irf2, Gm16675, Zfp869, Myo9b, Haus8, Rab8a, Gm16091, Large1, Otud4, Anapc10, Abce1, 4921524J17Rik,
1700051O22Rik, Clmb, Afg3l1, Tomm20, Mir5618, Gm27201, Gm31871, Slc37a2, Gm48081, Pstpip1, Imp3, Man2c1, Man2c1os, Dbr1, Tlr9, Gmppb, Rnf123, Shisa5, Cnot10, Trak1, Nktr, Wdr13, Mtcp1, Brcc3, Cmc4,
Prkx, Zmat1, Ubqln2, Sh3kbp1, Arfgef1, Efhc1, Tmem14a, Dst, Inpp4a, ENSMUSG00000041878, Akap19, Boll, Creb1, Mettl21a, Gm28982, Fzd5, Cdk5r2, Cnppd1, Rhbdd1, Atg16l1, Mcm6, Slc60a1, Ipo9, Zfp281, Platr23,
Gm38009, Rnasel, C230024C17Rik, Prdx6, Slamf7, ENSMUSG00000104351, Dusp10, 1700056E22Rik, Fbxo5, Pcmt1, Pkib, Ccar1, Krtap10-33, Rrp1, Arid3a, Gna11, Nuak1, Gm47962, Arl1, Gm4925, Mir8104, Usp15, ENSMUSG00000099088, Gm4129, Ctdsp2,
Cdk4, ENSMUSG00000040195, Zc3h10, Kremen1, Ppia, Ccm2, ENSMUSG00000077621, Vrk2, ENSMUSG00000068314, Ccdc88a, Grm6, Rmnd5b, Aff4, Tnip1, 2810021J22Rik, Ncor1, Tvp23b, Chrnb1, Phf23, ENSMUSG00000105756, Sgsm2, Wdr81, Git1, Slfn8, Dusp14,
Usp32, Cltc, Nfe2l1, Cacnb1, Ikzf3, Thra, Stat5a, Stat3, Rpl27, Kansl1, Tex2, Milr1, Nup85, Gga3, Mrps7, Unc13d, Ubald2, Ndufaf8, Aspscr1, Fasn, Klf11, Id2, Hbp1, Ccdc71l, Bzw2,
Ankmy2, Heatr5a, Gm2649, Fkbp3, Nin, Mnat1, Zbtb25, Fut8, ENSMUSG00000112150, Rdh12, Tmed10, Gm47819, Fos, Ttll5, Erg28, Irf2bpl, Gstz1, Pomt2, Tmed8, Samd15, Ccdc85c, Nudt14, Pacs2, Tedc1, Tasor2,
H1f4, Gm22013, BC005537, Serpinb6a, Ripk1, Psmg4, Gm48570, Atxn1, Zfp169, ENSMUSG00000053181, ENSMUSG00000097375, Susd3, Syk, Sfxn1, B230219D22Rik, Ercc6l2, ENSMUSG00000114372, Gm15326, Snx18, Paip1, Pxk, Anxa7, Vdac2, Gm32307, Sh3bp5,
Wdfy4, Ipo4, Cryl1, Mtmr6, Tnfrsf19, Fdft1, Dmtn, Lrch1, Ubac2, ENSMUSG00000102112, Rictor, Pabpc1, Derl1, Sqle, Tg, Arc, Them6, Scrt1, Arhgap39, Txn2, Apobec3, Sgsm3, Rbx1, Smdt1, Gm29019,
Poldip3, Rnu12, Pacsin2, Prr5, Hdac7, Tmem106c, Nckap5l, Galnt6, Prr13, Tarbp2, Eef2kmt, Hapstr1, Snn, Ercc4, Prkdc, Mcm4, Gnb1l, Rtl10, Klhl24, Bcl6, Acap2, Pigz, Igsf11, Gm49734, Btla,
Tfb1m, 1700102H20Rik, ENSMUSG00000116691, Synj2, Rsph3a, Gm1604a, Zfp54, Zfp53, Ube2i, Rhot2, Tbc1d22b, Tmem217, Tmem217b, Gm28052, Wdr4, Gm50103, Angptl4, Ddah2, Mir6973a, ENSMUSG00000092368, Vegfa, Rftn1, Kat2b, Sh3gl1, Tnfsf14,
ENSMUSG00000117069, Wdr43, ENSMUSG00000117637, Haao, Map3k8, 4833419F23Rik, Gm50096, Epc1, Mir1893, Gm28529, Trappc8, Wdr33, Fam13b, Ankhd1, Gnpda1, Spry4, ENSMUSG00000118257, Ticam2, Tnfaip8, Lmnb1, Marchf3, Isoc1, Grpel2, 1500015A07Rik, Smad7,
Rce1, Fosl1, Map3k11, Pcnx3, Gm50315, ENSMUSG00000098865, Neat1, Macrod1, Uqcc3, Rfk, Sgms1os1, Lcor, Trub1, Atrnl1, Arrdc1, Mrpl41, Tmem250, Adamtsl2, Sptan1, Lrrc8a, ENSMUSG00000100747, Ptpa, Ier5l, Tor1b, Ciz1,
Sh2d3c, Epc2, Stam2, Harbi1, Atg13, Hipk3, Ehd4, Ell3, Duoxa2, Duox2, AU019990, Kif3b, Asxl1, 2500004C02Rik, Mapre1, 1700003F12Rik, Zfp341, ENSMUSG00000097602, Trp53inp2, Stk4, Sys1, Elmo2, Pfdn4, Gm16796, Aurka,
Cstf1, Ctsz, Mrgbp, 4930577N17Rik, Naa15, Rfxap, Tiparp, 4931440P22Rik, Serpini1, Pdcd10, Fcrl1, Rit1, Ints3, Gabpb2, Gm16740, Arnt, Golph3l, Gm42671, H2ac20, ENSMUSG00000106431, Txnip, Pias3, Gphr, Slc22a15, Rhoc,
Bcar3, Pla2g12a, Sec24b, Znhit6, Ccne2, Tmem64, C9orf72, ENSMUSG00000084828, Tlr4, Tle1, Gm49890, Tusc1, Mob3c, Tesk2, Eri3, Foxj3, Smap2, Sf3a3, ENSMUSG00000081647, Ubiad1, H6pd, Rpl22, Nadk, Ccnl2, Akap9,
5031425E22Rik, Gm43566, Pus7, Abcf2, ENSMUSG00000097271, Nsd2, Acox3, Jakmip1, ENSMUSG00000029089, 8030423F21Rik, Stim2, Rhoh, Atp10d, Mir5098, Cds1, Gbp9, Ankle2, ENSMUSG00000104970, Fbxo21, ENSMUSG00000088085, Mphosph9, Mtrfr, Stx2, Trim56, Gnb2,
Cox19, Gpr146, Mrm2, Nudt1, Gna12, ENSMUSG00000107271, Gm20488, N4bp2l1, Zfp800, Arf5, Impdh1, Atp6v1f, Kdm7a, Zfp777, ENSMUSG00000092928, Krcc1, Mir8112, B230319C09Rik, Nagk, Zfp638, Rab11fip5, Hdac11, Eogt, Gm44065, ENSMUSG00000107994,
Il17ra, Lpcat3, Gm44000, Gm47861, H2aj, ENSMUSG00000105415, Dhx34, Ccdc9, Zfp296, Cadm4, Yif1b, Lin37, ENSMUSG00000097750, ENSMUSG00000108322, Spib, ENSMUSG00000074141, Lin7b, Gys1, Dbp, Asb7, Lins1, Abhd2, ENSMUSG00000108387, Hddc3, Rab30,
ENSMUSG00000074024, Plekhb1, Lamtor1, Tomt, Gm45399, Xpo6, Rabep2, Coro1a, Zfp553, Stx4a, Pycard, Gm45205, Glrx3, Scgb1c1, C330022C24Rik, Bet1l, Ric8a, Gm45785, Krtap5-20, Tnni2, Lamp1, Upf3a, Eif4ebp1, Wrn, Purg,
Psd3, Tssk6, Jak3, Cherp, Calr, ENSMUSG00000087685, Cyld, Gm45640, Zfp821, Fa2h, Wwox, Mir7687, Mthfsd, Abcb10, Galnt2, Gm26759, Birc2, Birc3, Med17, Chordc1, Nfrkb, Hyls1, Pate2, Chek1, Usp2,
Cenatac, Tmem25, Gm48702, Bud13, Npat, Atm, Gm47175, Aagab, Iqch, Ppib, Rora, Mindy2, ENSMUSG00000056418, Hyal2, Cmtm8, Ccr5, C1galt1c1, Zdhhc9, Hmgb3, Klhl15, Phka1, Fam120c, A230072E10Rik, Ncoa2, Gm38342,
Actr1b, Rev1, Slc39a10, Cyp20a1, Retreg2, Dnajb2, Serpine2, Nucleolin, ENSMUSG00000073627, Per2, Hdlbp, Gm28536, Fam174a, Tsn, Cd55, ENSMUSG00000085526, Stx6, Xpr1, Gm37856, Pogk, Ufc1, Vangl2, Acbd3, Flvcr1, Gm10516,
Gm37055, Sertad4, Utp25, A130010J15Rik, Ginm1, Ppil4, Aig1, Epb41l2, Amd1, Ak9, Pdss2, Dcbld1, Gcc2, Nrbf2, Ube2d1, Chchd10, Pdxk, Palm, Wdr18, Pwwp3a, Tjp3, Fzr1, Nfic, Uqcc6, Washc4,
Fbxo7, ENSMUSG00000097692, Hsp90b1, Ttc41, ENSMUSG00000092686, Nr2c1, Cradd, Poc1b, Ppp1r12a, Tph2, Cpsf6, Coq10a, Myl6b, Pa2g4, Nefh, Ogdh, Tns3, Ugp2, Gm12043, Sptbn1, Cyfip2, 4933405E24Rik, Mrpl55, 2610507I01Rik, Cenpv,
Trpv2, Trim16, Acap1, Eif5a, Pld2, ENSMUSG00000072768, Scimp, Dhx33, Coro6, Pigs, Rad51c, Tex14, ENSMUSG00000084796, Spag9, B230206L02Rik, ENSMUSG00000085578, 4833417C18Rik, Cisd3, Pip4k2b, Mir8102, Gm11629, Psmc3ip, Rundc1, Gm27029, Ptges3l,
Tmem101, Spata32, Pecam1, 1810010H24Rik, Kctd2, Atp5pd, Unk, Sec14l1, Septin9, Tnrc6c, Cbx8, Tepsin, Pcyt2, Pycr1, Fn3k, Rrm2, Sypl1, 4933406C10Rik, Lsmem1, Gm17056, Cfl2, ENSMUSG00000113209, Sptb, Srsf5, ENSMUSG00000112880,
Trip11, ENSMUSG00000093579, Cpsf2, Ndufb1, Lyset, Moap1, Lyst, Gng4, H3c7, Tubb2b, Slc22a23, Prpf4b, Rreb1, Mylip, Ninj1, Auh, Simc1, Dok3, Fam193b, Tut7, ENSMUSG00000114354, Ptdss1, Mterf3, Zfp729a, ENSMUSG00000114923

Transcription factor: Tcf3 (transcription factor 3)
